RNA polymerase II general transcription initiation factor binding
Candida dubliniensis CD36, Gene Ontology annotations

Binding to a basal RNA polymerase II transcription factor, any of the factors involved in formation of the preinitiation complex (PIC) by RNA polymerase II and defined as a basal or general transcription factor.

Identifier: GO:0001091
Synonyms: RNA polymerase II basal transcription factor binding
Parent terms: is a RNA polymerase II complex binding; is a general transcription initiation factor binding
Aspect: molecular function
Evidence codes: IEA electronic annotation

Genes annotated directly (1):
- TAF145 (Taf145p): enables, IEA
